Organism: Gallus gallus
Source: Gene Ontology annotations
Aspect: biological process
Evidence codes: IBA biological aspect of ancestor; IEA electronic annotation; ISA sequence alignment

Genes annotated directly (3):
- ATVR1 (serine/threonine-protein kinase receptor): involved in, IEA; ISA PMID:10885742
- LGALS3 (galectin 3): involved in, IBA; IEA
- SRC (SRC proto-oncogene, non-receptor tyrosine kinase): involved in, IBA; IEA

Genes annotated directly: involved in, IEA (12):
IGF1, ITGAV, PARK7, TNFAIP3, SIAH2, BMP4, ITGA6, SH3RF1, SCG2, BIRC6, HTT, CFLAR

Further genes annotated to more specific terms (17):
- A0A8V0YHD2
- BRCA1 (BRCA1 DNA repair associated)
- FAIM2 (Fas apoptotic inhibitory molecule 2)
- FGB (fibrinogen beta chain)
- FGG (fibrinogen gamma chain)
- GDNF (glial cell derived neurotrophic factor)
- GPX1 (glutathione peroxidase 1)
- HMOX1 (heme oxygenase 1)
- LOC107049501 (astrocytic phosphoprotein PEA-15-like)
- LOC378902 (death domain-containing tumor necrosis factor receptor superfamily member 23)
- MCL1 (MCL1 apoptosis regulator, BCL2 family member)
- RFFL (ring finger and FYVE like domain containing E3 ubiquitin protein ligase)
- RNF34 (ring finger protein 34)
- SFRP2 (secreted frizzled related protein 2)
- TERT (telomerase reverse transcriptase)
- TMBIM1 (transmembrane BAX inhibitor motif containing 1)
- UNC5B (unc-5 netrin receptor B)

GO term: negative regulation of extrinsic apoptotic signaling pathway
Any process that stops, prevents or reduces the frequency, rate or extent of extrinsic apoptotic signaling pathway.
Identifier: GO:2001237
Synonyms: negative regulation of extrinsic apoptotic signalling pathway
Parent terms: is a negative regulation of apoptotic signaling pathway; is a regulation of extrinsic apoptotic signaling pathway
Regulates: negatively regulates extrinsic apoptotic signaling pathway
Child terms with annotated genes: negative regulation of extrinsic apoptotic signaling pathway via death domain receptors (14); negative regulation of death-inducing signaling complex assembly (1); negative regulation of extrinsic apoptotic signaling pathway in absence of ligand (5)
